Organism: Homo sapiens
Source: miEAA, miRTarBase mature

microRNAs (73):
- hsa-let-7a-5p
- hsa-let-7b-5p
- hsa-let-7c-5p
- hsa-let-7d-5p
- hsa-let-7e-5p
- hsa-let-7f-5p
- hsa-let-7g-5p
- hsa-let-7i-5p
- hsa-miR-1184
- hsa-miR-1205
- hsa-miR-1277-5p
- hsa-miR-1289
- hsa-miR-15a-3p
- hsa-miR-15a-5p
- hsa-miR-15b-5p
- hsa-miR-16-5p
- hsa-miR-17-3p
- hsa-miR-181a-5p
- hsa-miR-181b-5p
- hsa-miR-181c-5p
- hsa-miR-181d-5p
- hsa-miR-195-5p
- hsa-miR-196a-5p
- hsa-miR-196b-5p
- hsa-miR-1972
- hsa-miR-218-5p
- hsa-miR-2467-3p
- hsa-miR-3158-5p
- hsa-miR-3174
- hsa-miR-346
- hsa-miR-3664-5p
- hsa-miR-3678-3p
- hsa-miR-3927-3p
- hsa-miR-421
- hsa-miR-424-5p
- hsa-miR-4257
- hsa-miR-4262
- hsa-miR-4272
- hsa-miR-4288
- hsa-miR-4440
- hsa-miR-4458
- hsa-miR-4493
- hsa-miR-4496
- hsa-miR-4500
- hsa-miR-4524a-5p
- hsa-miR-4524b-5p
- hsa-miR-4645-5p
- hsa-miR-4673
- hsa-miR-4691-5p
- hsa-miR-4731-5p
- hsa-miR-4736
- hsa-miR-4753-5p
- hsa-miR-486-3p
- hsa-miR-497-5p
- hsa-miR-5011-5p
- hsa-miR-503-5p
- hsa-miR-561-5p
- hsa-miR-605-3p
- hsa-miR-6073
- hsa-miR-6126
- hsa-miR-632
- hsa-miR-646
- hsa-miR-6508-3p
- hsa-miR-654-3p
- hsa-miR-6721-5p
- hsa-miR-6830-5p
- hsa-miR-6831-5p
- hsa-miR-6838-5p
- hsa-miR-6864-5p
- hsa-miR-7844-5p
- hsa-miR-9-5p
- hsa-miR-921
- hsa-miR-98-5p

microRNA set: NR6A1
